hypodermis
Danio rerio, Alliance of Genome Resources curated wild-type expression

A layer separating the inner face of the dermis from the subjacent muscle cells. It is covered on both sides by a basement membrane.  It contains pigment cells.

Identifier: ZFA:0001136
Synonyms: subcutis
Parent terms: is a portion of tissue; part of integument
Aspect: zebrafish anatomy

Genes expressed here (17):
- actb2 (actin, beta 2): (Adult, RT-PCR) PMID:33933422
- col17a1a (collagen, type XVII, alpha 1a): (Adult, RT-PCR) PMID:21191402
- col17a1b (collagen, type XVII, alpha 1b): (Adult, RT-PCR) PMID:21191402
- col4a1 (collagen, type IV, alpha 1): (Adult, RT-PCR) PMID:21191402
- col4a2 (collagen, type IV, alpha 2): (Adult, RT-PCR) PMID:21191402
- col4a3 (collagen, type IV, alpha 3): (Adult, RT-PCR) PMID:21191402
- col4a4 (collagen, type IV, alpha 4): (Adult, RT-PCR) PMID:21191402
- col4a6 (collagen, type IV, alpha 6): (Adult, RT-PCR) PMID:21191402
- col7a1 (collagen, type VII, alpha 1): (Adult, RT-PCR) PMID:21191402
- col7a1l (collagen type VII alpha 1-like): (Adult, RT-PCR) PMID:21191402
- csf1ra (colony stimulating factor 1 receptor, a): (Adult, RT-PCR) PMID:33933422
- igsf11 (immunoglobulin superfamily member 11): (Adult, RT-PCR) PMID:33933422
- itga6a (integrin subunit alpha 6a): (Adult, RT-PCR) PMID:21191402
- itgb4 (integrin subunit beta 4): (Adult, RT-PCR) PMID:21191402
- jam3b (junctional adhesion molecule 3b): (Adult, RT-PCR) PMID:33933422
- pmela (premelanosome protein a): (Adult, RT-PCR) PMID:33933422
- pnp4a (purine nucleoside phosphorylase 4a): (Adult, RT-PCR) PMID:33933422
